Organism: Mus musculus
Source: miEAA, GO Annotations indirect mature

microRNAs (4):
mmu-miR-669c-3p, mmu-miR-467f, mmu-miR-466q, mmu-miR-466f-3p

microRNA set: malonyl-CoA synthetase activity (GO:0090409)
